Set: MAP7D2
Species: Homo sapiens
Database: Enrichr library BioPlex 2017
Set type: proteins that physically interact with the named protein or belong to its complex
Resource: http://bioplex.hms.harvard.edu/

Genes (20):
- STX8 (syntaxin 8)
- CLINT1 (clathrin interactor 1)
- P4HA2 (prolyl 4-hydroxylase subunit alpha 2)
- EFNB2 (ephrin B2)
- ECI2 (enoyl-CoA delta isomerase 2)
- KIF5B (kinesin family member 5B)
- KLHL20 (kelch like family member 20)
- TRIM27 (tripartite motif containing 27)
- FHL3 (four and a half LIM domains 3)
- IL17RA (interleukin 17 receptor A)
- CENPF (centromere protein F)
- NEURL4 (neuralized E3 ubiquitin protein ligase 4)
- BEND3 (BEN domain containing 3)
- USP20 (ubiquitin specific peptidase 20)
- LONP2 (lon peptidase 2, peroxisomal)
- SIRT6 (sirtuin 6)
- HERC2 (HECT and RLD domain containing E3 ubiquitin protein ligase 2)
- OLFML3 (olfactomedin like 3)
- UBE3A (ubiquitin protein ligase E3A)
- KIF20A (kinesin family member 20A)
